GO term: split septin rings
Species: Candidozyma auris
Database: Gene Ontology annotations
Description: A pair of rings that flank the site of cell division, formed by splitting of the septin ring (or collar) prior to cytokinesis; this double ring structure is thought to trap proteins needed for cytokinesis or the formation of the new membrane or cell wall between the two septin rings. Split septin rings are known to occur in budding yeast cells and probably occur in other cell types as well.
Identifier: GO:0032176
Parent terms: is a septin cytoskeleton; part of cytoskeleton
Aspect: cellular component
Evidence codes: IEA electronic annotation

Genes annotated directly (1):
- B9J08_002323: located in, IEA
